Organism: Homo sapiens
Source: Harmonizome dataset DrugBank Drug Targets
Set type: drug
Association: protein-drug associations by manual literature curation
Measurement: association by literature curation

Genes (16):
CYP2C8, SLC22A5, CYP2B6, ABCB1, CYP2C9, SCN9A, CYP3A4, SCN10A, EGFR, CYP2A6, CYP3A7, CYP2C18, CYP3A5, CYP1A2, SCN5A, CYP2D6

Gene set: Lidocaine
The monocarboxylic acid amide resulting from the formal condensation of N,N-diethylglycine with 2,6-dimethylaniline. (Chemical Entities of Biological Interest Ontology, CHEBI_6456)
Link: http://www.drugbank.ca/drugs/DB00281
